Organism: Mus musculus
Source: miEAA, miRTarBase mature

microRNAs (2):
- mmu-let-7b-5p
- mmu-miR-324-3p

microRNA set: Gga3
